# ZNF37A (zinc finger protein 37A)

Organism: Homo sapiens
Source: ChEA3 tissue library, cervix
Content: genes co-expressed with the factor in samples of this tissue

Co-expressed genes (300):
ZNF207, ZNF121, ZNF594, RP11-631M21.7, XRCC2, ZNF37BP, FBXO22, ZNF587, MPHOSPH9, USP45, CHML, POTEF, BRWD1, RBM12B, MCM9, GK5, PTAR1, ZNF655, KHDC4, ZNF451, CCDC144BP, ZNF714, NKTR, CEP295, RP11-480G7.2,
RGPD8, HNRNPU, EPM2AIP1, SLC60A2, CCT6A3P, ZNF460, REV3L, PDE7A, CCDC54, TTC21B, UBN2, RNPC3, USP34, ZGRF1, SENP6, ZNF621, SHPRH, ZNF587B, ZNF562, PHIP, AC024560.3, SYT15, RP11-619A10.1, ZBED5, PFN1P2,
CTC-360J11.4, TOR1AIP2, EFHC1, DDX17, ZMYM2, MKLN1, HMGB1P7, PTPN4, DDHD1, PDE4D, S100PBP, ZNF780A, RP11-1070B7.3, TRAF5, RANBP3L, CHD9, ZNF791, SCAI, SENP5, PUS7L, TRIM52, TUT4, DMXL1, GGTA2P, NUDT13,
KITLG, AC013267.1, ARL17A, WDR11, FRA10AC1, ANKRD36, N4BP2L2, ZNF852, PURB, MAT2A, MDM4, ZNF326, PAXBP1, MYLK3, PANK3, SLC16A4, MON2, ASH1L, KLHL31, PRP4K, PRR14L, NHLRC2, ATP5F1AP10, ZC3H11A, ZRANB2,
MTX3, VPS54, SLC35A3, RHEBP3, CEP95, EDDM3B, OTUD3, TASOR, RGR, RBM28, ANKRD26, CACUL1, TASOR2, ZNF252P, RP11-474D14.2, PTCD3, LUC7L3, RBM26, MBTD1, AC002310.10, DENND11, MRE11, ZNF780B, RP11-123N4.4, ATM,
RPL6P9, RP3-415N12.1, MTBP, BDP1, BIRC6, ARID2, MED13, ZBTB37, AC011330.5, SETD2, U2SURP, PRKD3, DGKE, AL354822.1, RGPD6, ZNF248, CLHC1, SMIM18, METTL8, RANBP2, SMAD2, TAF1D, STAG3L2, ABI2, ZSCAN30,
ATAD5, DGKH, ODF2L, CCDC66, USP33, WDR33, ERCC6L2, BRAF, SORBS2, RNF169, B4GALNT2, SLC16A6P1, TRAPPC3L, CELF1, SDCBPP2, CPSF6, ZNF544, RP11-673D15.9, ZZZ3, ALG9, REV1, ZNF623, ZYG11A, SUB1P2, TRMT13,
CSPP1, HNRNPA1P16, TIA1, SLITRK5, ZNF789, RPL32P3, NEU3, RABGGTB, PNN, ZFX, MLH3, ANKRD10, RIMBP3C, CTAGE7P, MTHFD2L, SHC4, CCDC122, MRPL42, MRPL15P1, SLC25A16, TIGD1, UBR5, PNISR, CBX5P1, AHSA2P,
ZNF749, PSMG4, LCORL, RP5-1065J22.4, OR10AD1, GEN1, RBM25, ANKRD20A8P, VWDE, LRRC37A2, RBM5, TRPM7, TSEN2, NR2C2, THOC2, ARGLU1, ZBTB26, RP11-322D14.1, MYSM1, POC1B, ETNK1, TARBP1, CECR7, RP11-384B12.3, HNRNPH1,
FNBP4, POTEI, SULT1C5P, SRGAP2C, PIKFYVE, CDHR3, DCAF16, PEX1, CBR4, OR7E59P, XPO4, KIAA0825, MCM8, HACE1, TUBE1, SLF1, PIK3C2A, TLL1, PMS2P3, PTGR2, PLEKHA1, NUFIP2, PCF11, DMTF1, SREK1,
CTD-2311M21.2, FARP1, CEP152, VHL, CEP97, YTHDC2, LUC7L, CCNJP2, TEX2, ZNF445, TTC14, SRSF11, RUFY2, AGO3, NSD3, PRPF39, RCOR3, ANGEL2, ZFP62, SYDE2, FAM227A, SLC4A7, RP11-266L9.3, CREBZF, ZBED6,
PLEKHA8, RP11-203I2.2, ZNF493, POLQ, INTU, DNM1L, AKAP9, ARHGAP21, FBXO9, ZNF266, KCTD9P1, KNTC1, KDM5A, SCAF11, POTEC, ALG10B, HECTD2, ZNF300, IRGQ, HEMK2, ELK4, GGNBP2, SUPT20H, ARGFXP2, APOL4
